regulate
Homo sapiens, Harmonizome dataset GeneRIF Biological Term Annotations

Set type: biological term
Association: gene-biological term associations from literature-supported statements describing functions of genes
Measurement: association by literature curation

Genes (2317):
ABCA1, ABCA12, ABCB1, ABCB11, ABCB4, ABCC2, ABCC3, ABCG2, ABI1, ABL1, ABL2, ABO, ACACB, ACAP1, ACAP2, ACAP3, ACER3, ACHE, ACKR1, ACKR3, ACLY, ACP1, ACTA1, ACTB, ACTL6B,
ACTN1, ACVR1, ACVR1B, ADAM10, ADAM12, ADAM17, ADAM9, ADAMTS1, ADAMTS13, ADAR, ADCYAP1, ADCYAP1R1, ADD1, ADGRB3, ADGRE2, ADGRE5, ADH1A, ADH1C, ADIPOQ, ADIPOR1, ADIPOR2, ADM, ADORA2A, ADRA1B, ADRA2A,
ADRB2, AEN, AFAP1L2, AFDN, AFP, AGAP1, AGER, AGO2, AGPAT2, AGRP, AGT, AGTR1, AHR, AHSG, AICDA, AIM2, AIP, AIRE, AKAP5, AKAP7, AKR1B10, AKT1, AKT1S1, AKT2, AKT3,
ALDH1A1, ALG2, ALOX12, ALOX5, AMBRA1, AMER1, AMHR2, ANG, ANGPT2, ANK3, ANKFY1, ANO1, ANPEP, ANTXR1, ANXA1, ANXA2, ANXA4, ANXA6, ANXA7, APBA2, APBB1, APC, APC2, APEX1, APOA4,
APOB, APOBEC3G, APOD, APP, AQP1, AQP2, AQP3, AQP9, AR, ARAF, ARAP2, ARF6, ARFGEF1, ARFGEF2, ARFRP1, ARG1, ARHGAP1, ARHGAP32, ARHGAP45, ARHGDIA, ARHGEF11, ARHGEF18, ARHGEF2, ARHGEF4, ARHGEF6,
ARHGEF7, ARHGEF9, ARID1A, ARL1, ARL13B, ARL6IP5, ARNT, ARRB1, ARRB2, ASAH2, ASB2, ASH1L, ASIC2, ASIP, ASPH, ASPN, ATF2, ATF4, ATF6, ATG16L1, ATM, ATOH1, ATP1B1, ATP6V0C, ATP7A,
ATP7B, ATR, ATXN3, AURKA, AURKB, AVP, AVPR2, AXIN1, AXIN2, AXL, B2M, B3GALT5, B3GNT8, B4GALT1, BACE1, BACH1, BAD, BAG3, BAG6, BAIAP2, BAIAP2L1, BAP1, BARD1, BAX, BBC3,
BCAR1, BCAR3, BCL10, BCL11A, BCL2, BCL2L1, BCL2L11, BCL6, BCR, BDNF, BECN1, BGLAP, BHLHE40, BID, BIN1, BIN3, BIRC2, BIRC3, BIRC5, BLM, BMI1, BMP2, BMP7, BMPR1B, BMX,
BNIPL, BOK, BPIFA1, BRAF, BRAP, BRCA1, BRCA2, BRD4, BRD7, BRIP1, BSG, BTG2, BTK, BUB1, C1QA, C1QBP, C3, C5AR1, C5AR2, CABP1, CACNA1B, CACUL1, CADM1, CALCA, CALD1,
CALM1, CAMK2A, CAMK2B, CAMK2G, CAND1, CAND2, CANX, CAPG, CAPN1, CAPRIN1, CARD11, CARD14, CARM1, CASK, CASP1, CASP3, CASP6, CASP8, CASP9, CASR, CASZ1, CAT, CATSPER1, CAV1, CAV3,
CAVIN1, CAVIN3, CBL, CBS, CBX3, CBX5, CBX7, CBX8, CC2D1A, CC2D1B, CCAR2, CCDC69, CCDC88A, CCK, CCL17, CCL19, CCL2, CCL20, CCL25, CCL26, CCL3, CCL4, CCL5, CCL7, CCN1,
CCN2, CCN3, CCN6, CCNA2, CCNB1, CCNB2, CCND1, CCND2, CCND3, CCNE1, CCNL1, CCNL2, CCP110, CCR1, CCR5, CCR7, CD14, CD163, CD1B, CD1D, CD200R1, CD209, CD22, CD24, CD244,
CD27, CD274, CD28, CD2AP, CD300E, CD300LB, CD300LD, CD300LF, CD36, CD38, CD40, CD40LG, CD44, CD46, CD47, CD48, CD55, CD59, CD63, CD69, CD70, CD81, CD82, CD9, CD99,
CDC20, CDC25A, CDC27, CDC34, CDC37, CDC37L1, CDC42, CDCA7L, CDCP1, CDH1, CDH13, CDH17, CDH5, CDK1, CDK11B, CDK2, CDK2AP1, CDK4, CDK5, CDK5R1, CDK5RAP2, CDK5RAP3, CDK6, CDK9, CDKN1A,
CDKN1B, CDKN2A, CDKN2B-AS1, CDX2, CEBPA, CEBPB, CEBPD, CEBPE, CELF1, CEP70, CERK, CERS1, CERS2, CERT1, CETN1, CETP, CFH, CFL1, CFLAR, CFTR, CHCHD3, CHD7, CHD8, CHEK1, CHEK2,
CHGA, CHI3L1, CHMP1A, CHMP4A, CHMP4B, CHRM2, CHRM3, CHRNA3, CHRNA7, CHRNB1, CHRND, CHUK, CIB1, CIITA, CISD1, CKAP5, CKS1BP7, CLASP1, CLCN3, CLDN1, CLDN11, CLDN6, CLDN7, CLEC12A, CLEC1B,
CLEC2D, CLEC4C, CLEC4M, CLIC1, CLIC4, CLIP1, CLK1, CLK2, CLK3, CLK4, CLMP, CLOCK, CLPP, CLPX, CLSPN, CLTA, CLTC, CLU, CMTM2, CNR1, CNTROB, COL11A1, COL17A1, COL1A1, COL1A2,
COL5A1, COL5A3, COMMD1, COMP, COMT, COPS5, CORO2A, CP, CPB2, CPE, CPEB1, CPSF6, CRABP2, CREB1, CREBBP, CREBZF, CREM, CRH, CRHR2, CRK, CRKL, CRP, CRTAM, CRTC2, CRYAA,
CRYAB, CSF1, CSF1R, CSF2, CSK, CSNK2A1, CSNK2B, CSPG4, CST1, CTBP1, CTCF, CTH, CTLA4, CTNNA1, CTNNB1, CTNNBIP1, CTNND1, CTPS1, CTRC, CTSC, CTSG, CTSK, CTSS, CTTN, CUL3,
CUL4A, CUX1, CX3CR1, CXCL10, CXCL11, CXCL12, CXCL13, CXCL2, CXCL3, CXCL8, CXCR2, CXCR3, CXCR4, CYBB, CYGB, CYLD, CYP11A1, CYP17A1, CYP19A1, CYP26B1, CYP2C9, CYP2E1, CYP2J2, CYP3A4, CYSLTR2,
DAG1, DAO, DAOA, DAPK1, DAXX, DAZAP1, DBF4, DCC, DCK, DCN, DCP2, DCT, DCTN1, DDAH1, DDB2, DDC, DDIT3, DDR1, DDR2, DDT, DDX17, DDX20, DDX21, DDX39A, DDX39B,
DDX5, DEK, DELEC1, DES, DGKA, DGKB, DGKE, DGKZ, DHCR24, DHH, DHX9, DIABLO, DICER1, DIO2, DIPK2A, DIPK2B, DISC1, DKK3, DLG4, DLK1, DLL1, DLL4, DLX4, DLX5, DMP1,
DNAJC11, DNAJC7, DND1, DNM1, DNMT1, DOCK8, DPP4, DPP8, DPP9, DRD2, DRD3, DROSHA, DSG3, DUOX1, DUOX2, DUOXA2, DVL1, DYNC1H1, DYNLL1, DYRK1A, DYRK1B, E2F1, E2F3, EBAG9, ECE1,
ECT2, EDF1, EDIL3, EDN1, EDNRA, EDNRB, EED, EFNA1, EFNB3, EGFR, EGLN1, EGLN3, EGR1, EHD1, EHF, EIF2S1, EIF3A, EIF4E, EIF4EBP1, EIF4EBP2, EIF4G2, EIF5A, ELAVL1, ELF3, ELK1,
ELP3, EMILIN1, ENAH, ENG, ENO1, ENPP2, ENTPD1, ENTPD5, EP300, EPAS1, EPB41L1, EPHA2, EPHB1, EPHB2, EPHB4, EPHB6, EPM2A, EPO, EPOR, EPRS1, ERBB2, ERBB3, ERBB4, ERCC2, ERCC3,
ERCC4, ERCC6, ERLEC1, ERLIN2, ERN1, ERO1A, ESR1, ESR2, ESRP1, ESRRA, ESRRB, ESRRG, ETS1, ETV4, ETV6, EVL, EXOC2, EXOC8, EZH2, EZR, F10, F11R, F2, F2R, F2RL1,
F3, F7, F8, FABP7, FADD, FAM110B, FANCA, FANCC, FANCD2, FANCG, FAS, FASLG, FASTK, FAT1, FBN1, FBP1, FBP2, FBXO15, FBXO3, FBXO43, FBXW7, FCER1G, FCGR2A, FCGR2B, FCN1,
FEN1, FER, FERMT3, FFAR1, FGF1, FGF10, FGF2, FGF23, FGF3, FGF7, FGFR1, FGFR1OP2, FGFR2, FGFR3, FGFR4, FHL1, FHL2, FKBP1A, FKBP4, FKBP5, FKBP8, FKBPL, FLCN, FLNA, FLNB,
FLOT2, FLT1, FLT3, FLT3LG, FLT4, FMR1, FN1, FOS, FOSL1, FOXA2, FOXC1, FOXC2, FOXD3, FOXE1, FOXH1, FOXI1, FOXJ3, FOXL2, FOXM1, FOXO1, FOXO3, FOXO4, FOXP1, FOXP3, FPR1,
FRS3, FSCN1, FSHB, FST, FSTL3, FTMT, FUS, FUT4, FUT7, FXN, FXYD2, FYB1, FYN, FZD5, FZD9, G3BP1, G6PC2, GABARAP, GABPA, GABRA3, GAK, GAPDH, GAS5, GAST, GATA1,
GATA2, GATA3, GCG, GCK, GCM1, GCNT1, GDF2, GDNF, GET4, GFI1B, GGA3, GHRL, GIPC1, GIT1, GIT2, GJA1, GLCE, GLI1, GLIPR2, GLIS2, GMNN, GNA11, GNA12, GNA13, GNA14,
GNA15, GNAQ, GNL1, GNL3, GNPTAB, GNRH1, GOLPH3, GON4L, GP1BA, GP6, GPC3, GPER1, GPHB5, GPHN, GPNMB, GPR107, GPR39, GPR65, GPSM1, GPX3, GRAP2, GRB14, GRB2, GRIA4, GRID2,
GRID2IP, GRIK2, GRIN1, GRK5, GRK6, GRM3, GRM5, GRPR, GSK3B, GSKIP, GSN, GSTM1, GTF2A1, GTF2A2, GTF2H4, GTF2I, GUCA2A, GZMA, H2AX, H3C11, HADHB, HAMP, HAND1, HASPIN, HAT1,
HAVCR1, HAX1, HBB, HBEGF, HCFC1, HCK, HCN4, HCRT, HCRTR2, HDAC1, HDAC2, HDAC3, HDAC4, HDAC6, HDAC8, HDAC9, HDLBP, HECTD1, HES1, HIC1, HIF1A, HIF3A, HIP1R, HIPK1, HIPK2,
HJV, HLA-B, HLA-DPA1, HLA-DRA, HLA-DRB1, HLA-G, HMGA1, HMGB1, HMOX1, HNF1A, HNF1B, HNF4A, HNRNPA1, HNRNPA2B1, HNRNPD, HNRNPF, HNRNPH1, HNRNPK, HOMER1, HOPX, HOTAIR, HOXA1, HOXA10, HOXA9, HOXB13,
HOXB4, HOXB5, HOXB7, HOXC11, HOXC6, HP, HPGD, HPSE, HRAS, HRG, HRH2, HSD11B1, HSD11B2, HSD17B7, HSF1, HSF2, HSF4, HSP90AA1, HSP90AB1, HSPA1A, HSPA1B, HSPA4, HSPA5, HSPA8, HSPB1,
HSPB2, HSPG2, HTR1A, HTR1B, HTR4, HTR7, HTRA1, HTRA2, HTT, IBTK, ICAM1, ICAM2, ID1, ID3, IDH1, IDH2, IER3, IFIT1, IFITM3, IFN1@, IFNB1, IFNG, IFNG-AS1, IFNGR1, IFNL1,
IFNL3, IGF1, IGF1R, IGF2, IGFBP2, IGFBP3, IGFBP4, IGFBP5, IHH, IKBKB, IKBKE, IKBKG, IKZF1, IL10, IL12A, IL12B, IL12RB1, IL13, IL13RA1, IL13RA2, IL15, IL17A, IL17RA, IL17RD, IL18,
IL1B, IL1RN, IL2, IL21, IL22, IL22RA1, IL23A, IL23R, IL24, IL27, IL3, IL32, IL4, IL5, IL5RA, IL6, IL6R, IL7, IL7R, ILF3, ILK, IMMT, INCENP, ING1, ING2,
ING4, ING5, INHBA, INPP5D, INPPL1, INS, INSR, IQGAP1, IRAK1, IRAK4, IRF1, IRF3, IRF4, IRF5, IRF7, IRF8, IRX4, IRX5, ISX, ITCH, ITGA2, ITGA2B, ITGA3, ITGA4, ITGA5,
ITGA6, ITGAE, ITGAL, ITGAV, ITGB1, ITGB2, ITGB3, ITGB4, ITK, ITLN1, ITPKC, ITPR3, ITSN1, IVL, JADE1, JAK1, JAK2, JAK3, JAKMIP1, JAM3, JMJD6, JMY, JUN, JUP, KANK1,
KAT2B, KAT5, KAT6B, KAT7, KCNA3, KCNA4, KCNA5, KCNB1, KCND2, KCND3, KCNE1, KCNH2, KCNJ15, KCNN4, KCNQ1, KCNRG, KCTD6, KDM1A, KDM3A, KDM5A, KDM5D, KDR, KHDRBS1, KIAA1191, KIF5A,
KIRREL1, KISS1, KIT, KITLG, KL, KLF1, KLF10, KLF13, KLF2, KLF4, KLF5, KLF6, KLF8, KLHL21, KLHL31, KLK1, KLK12, KLK3, KLK6, KLRK1, KMT2A, KMT2C, KMT2D, KMT5A, KPNA2,
KPNA4, KRAS, KRT18, L1CAM, LAIR1, LAMA3, LAT, LAT2, LAX1, LBR, LCK, LCN2, LCT, LDB1, LDLRAP1, LEF1, LEP, LEPR, LGALS1, LGALS9, LHCGR, LHX6, LIF, LIG3, LILRB2,
LIMA1, LIN28A, LINC01963, LIPC, LIPE, LMO2, LOC100506431, LOX, LPAR1, LPAR2, LPAR3, LPIN1, LPIN2, LPXN, LRFN2, LRP1, LRP2, LRP5, LRP6, LRP8, LRPPRC, LRRK2, LTB4R, LTBR, LUCAT1,
LYL1, MACROH2A1, MAD1L1, MAD2L1, MAFA, MAFK, MAGI1, MAGI3, MAL, MALT1, MAP1A, MAP2K1, MAP2K2, MAP2K3, MAP2K5, MAP3K2, MAP3K3, MAP3K5, MAP3K7, MAP3K8, MAPK1, MAPK10, MAPK11, MAPK13, MAPK14,
MAPK3, MAPK7, MAPK8, MAPK8IP1, MAPK9, MAPRE1, MAPRE2, MAPT, MARCKS, MARK1, MARK2, MARVELD3, MAT2B, MAX, MBL2, MBP, MC3R, MC4R, MCAM, MCF2, MCL1, MCOLN1, MCOLN3, MCPH1, MCU,
MDFIC, MDM2, MDM4, MEF2C, MEF2D, MEFV, MEG3, MEIS1, MEN1, MERTK, MET, MFN1, MGMT, MICA, MICAL3, MICALL1, MIF, MIF4GD, MIR100, MIR106A, MIR107, MIR10A, MIR10B, MIR122, MIR124-1,
MIR126, MIR1271, MIR1322, MIR138-1, MIR144, MIR145, MIR146A, MIR148A, MIR149, MIR150, MIR155, MIR15A, MIR16-1, MIR17, MIR17HG, MIR182, MIR18A, MIR195, MIR199A1, MIR19A, MIR200A, MIR200B, MIR203A, MIR205, MIR20A,
MIR21, MIR212, MIR214, MIR217, MIR218-1, MIR221, MIR222, MIR223, MIR224, MIR27A, MIR29A, MIR29B1, MIR302A, MIR30A, MIR31, MIR320A, MIR326, MIR331, MIR33A, MIR33B, MIR34A, MIR34B, MIR372, MIR373, MIR375,
MIR377, MIR424, MIR432, MIR449A, MIR449B, MIR451A, MIR487A, MIR506, MIR519C, MIR520H, MIR663A, MIR7-1, MIR7-2, MIR7-3, MIR92B, MIR96, MIR98, MITF, MIXL1, MKI67, MKNK1, MLANA, MLXIPL, MME, MMP1,
MMP13, MMP14, MMP19, MMP2, MMP25, MMP3, MMP7, MMP8, MMP9, MNAT1, MOB1A, MOS, MPDZ, MPL, MPO, MPZL2, MRC1, MRE11, MS4A1, MSH2, MSH3, MSH4, MSH5, MSI1, MSN,
MST1R, MTA1, MTA2, MTMR4, MTOR, MTREX, MTTP, MTX1, MTX2, MUC1, MUC4, MUC5AC, MXD1, MYBBP1A, MYBL2, MYBPC3, MYC, MYCBP2, MYD88, MYH7, MYLIP, MYLK, MYO1B, MYOC, MYOCD,
MYOD1, MYOF, MYOG, MYRIP, NACC1, NAGS, NAMPT, NANOG, NANOS1, NAT1, NBN, NCF1C, NCF2, NCF4, NCOA1, NCOA3, NCOA6, NCOR1, NCOR2, NCS1, NDEL1, NDRG2, NDUFA13, NECAB3, NEDD4,
NEDD4L, NEDD8, NEDD9, NEFH, NEFL, NEIL2, NEK2, NELFB, NEO1, NEWENTRY, NF1, NF2, NFAT5, NFATC1, NFATC2, NFE2, NFE2L2, NFIC, NFKB1, NFKB2, NFYA, NFYB, NFYC, NGF, NGFR,
NHERF1, NHERF2, NKX2-1, NKX2-5, NKX3-1, NLRP3, NME1, NME2, NOD1, NOD2, NODAL, NOL8, NOP56, NOP58, NOS1, NOS2, NOS3, NOSTRIN, NOTCH1, NOTCH2, NOTCH3, NOX1, NOX4, NOXO1, NPHP4,
NPHS1, NPM1, NPPA, NPR1, NPY, NR0B2, NR1H2, NR1H3, NR1H4, NR1I2, NR2E1, NR2F2, NR3C1, NR4A1, NR4A2, NR5A2, NRF1, NRG1, NRP1, NRP2, NRTN, NSFL1C, NSUN2, NT5E, NTF3,
NTN1, NTRK2, NUAK1, NUCLEOLIN, NUDT12, NUDT21, NUMA1, NUMB, NUP153, NUP98, NUPR1, NUSAP1, NVL, NXF1, OAS1, OBSCN, OCLN, ODC1, OGT, OLR1, OPRD1, OPRK1, OPRM1, OR51E2, ORAI1,
OSM, OTUB1, OTUB2, OTX2, OXTR, P2RX1, P2RX7, P2RY1, P2RY12, P2RY2, P2RY6, PABPC1, PABPN1, PACS2, PADI4, PAEP, PAFAH1B1, PAK1, PAK4, PALD1, PALLD, PAPPA, PARD3, PARD6A, PARD6B,
PARG, PARK7, PARP1, PARP2, PAX2, PAX3, PAX5, PAX6, PBRM1, PCBP1, PCGF2, PCGF6, PCK1, PCNT, PCSK9, PDCD1, PDCD5, PDCL, PDE4A, PDE5A, PDE7A, PDE8A, PDGFA, PDGFB, PDGFD,
PDGFRB, PDIA2, PDIA3, PDK4, PDPK1, PDPN, PEA15, PEBP1, PECAM1, PELI1, PELP1, PEPD, PER1, PF4, PGF, PGR, PGRMC1, PHB1, PHF8, PHLPP1, PHPT1, PI4K2A, PIAS1, PIAS3, PICK1,
PIF1, PIK3C2A, PIK3C2B, PIK3C3, PIK3CA, PIK3CB, PIK3CD, PIK3CG, PIK3R1, PIK3R2, PIM1, PIM2, PIN1, PINK1, PINX1, PIP5K1C, PIP5KL1, PITX2, PKD1, PKD2, PKIG, PKN1, PKP4, PLA2G2A, PLA2G4A,
PLA2G4C, PLA2G6, PLAGL2, PLAU, PLAUR, PLCB1, PLCG1, PLCG2, PLD2, PLEKHA1, PLEKHG6, PLG, PLIN2, PLK1, PLK4, PLOD2, PLP1, PLPP1, PMEL, PML, PNMT, PNPLA2, PNPLA8, PNRC1, PODXL,
POLB, POLD3, POLH, POLK, POLL, POLM, POLR1B, POLR2A, POMC, PON1, POPDC1, POT1, POU2F1, POU2F3, POU3F1, POU3F2, POU4F2, POU5F1, PPA2, PPARA, PPARD, PPARG, PPARGC1A, PPIA, PPIB,
PPM1B, PPM1F, PPP1R12A, PPP1R13L, PPP1R9B, PPP2CA, PPP2R2A, PPP2R2B, PPP2R2D, PPP2R3A, PPP2R5A, PPP3CA, PPP3R2, PPP5C, PPP6C, PRDM1, PRDX6, PRELID1, PREX1, PRF1, PRKAA1, PRKAB1, PRKACA, PRKACB, PRKACG,
PRKCA, PRKCB, PRKCD, PRKCE, PRKCI, PRKCQ, PRKCZ, PRKD1, PRKD3, PRKDC, PRKG1, PRKN, PRKRA, PRKX, PRMT5, PRNP, PROC, PROCR, PROK1, PROK2, PROM1, PROX1, PRPS1, PRSS50, PRSS8,
PRUNE1, PSEN1, PSMB7, PSMB9, PSMD2, PTBP1, PTCHD3, PTEN, PTGDS, PTGER1, PTGER2, PTGER3, PTGER4, PTGES3, PTGFR, PTGS2, PTH, PTH1R, PTH2R, PTHLH, PTK2, PTK2B, PTK6, PTN, PTP4A3,
PTPA, PTPN1, PTPN11, PTPN12, PTPN2, PTPN6, PTPRA, PTPRB, PTPRC, PTPRD, PTPRF, PTPRG, PTPRJ, PTPRM, PTPRS, PTTG1, PUM2, PXN, PYCARD, PYY, QKI, QRFP, QRFPR, QTRT1, RAB11A,
RAB11FIP1, RAB22A, RAB27A, RAB34, RAB35, RAB36, RAB3A, RAB5A, RAB6A, RAB7A, RAC1, RACK1, RAD50, RAD51, RAD51D, RAF1, RAG1, RAG2, RALA, RALB, RALBP1, RANBP1, RANBP9, RANGAP1, RAP1A,
RAP1GAP, RAP1GDS1, RAP2A, RAPGEF3, RARA, RASGRP3, RASGRP4, RASSF1, RB1, RB1CC1, RBBP8, RBCK1, RBP1, RBP4, RBPJ, RCAN1, RCHY1, RDX, RECK, REL, RELA, RELB, RELN, REN, REPIN1,
REPS2, RETN, RFX1, RFX2, RFX3, RGS1, RGS13, RGS16, RGS4, RGS7, RHBG, RHD, RHEB, RHOA, RHOB, RHOC, RICTOR, RIOK1, RIOX1, RND1, RNF138, RNF144B, RNF148, RNF168, RNF2,
RNF4, RNF41, RNF7, RNF8, ROCK1, ROCK2, ROR1, ROR2, ROS1, RPA1, RPA2, RPL37, RPN1, RPS15, RPS20, RPS6, RPS6KA1, RPS6KA2, RPS6KA3, RPS6KB1, RPS6KB2, RPSA, RRAS, RRM2B, RRP8,
RSAD2, RTN1, RTN4, RTN4IP1, RUNX1, RUNX2, RUNX3, RUVBL1, RUVBL2, RXRA, RYR1, S100A10, S100A2, S100A4, S100A6, S100A7, S100A8, S100A9, S1PR1, S1PR2, S1PR3, S1PR4, SALL2, SAMM50, SAR1A,
SAT1, SAV1, SCARB1, SCD, SCGB1A1, SCN2A, SCN5A, SCN8A, SCNN1A, SCNN1B, SCNN1G, SCRIB, SCUBE3, SDC1, SDC2, SDC4, SDCBP, SEC31A, SEC62, SEH1L, SELE, SELENOS, SELL, SEMA4D, SEMA7A,
SERPINA10, SERPINA5, SERPINB1, SERPINB5, SERPINB6, SERPINB9, SERPINE1, SERPING1, SET, SETD2, SF3B1, SFMBT2, SFRP5, SFTPB, SGK1, SGK3, SGO1, SGPP1, SH2B1, SH2D1A, SH3BP2, SH3KBP1, SHH, SHOX, SIN3A,
SIRPA, SIRT1, SIRT2, SIRT3, SKIL, SKP2, SLAMF7, SLBP, SLC10A1, SLC11A1, SLC12A3, SLC16A4, SLC1A1, SLC1A3, SLC1A5, SLC22A11, SLC22A2, SLC22A3, SLC23A2, SLC25A39, SLC25A5, SLC29A4, SLC2A1, SLC2A3, SLC2A4,
SLC30A1, SLC30A4, SLC31A1, SLC38A2, SLC39A4, SLC39A8, SLC39A9, SLC3A2, SLC4A2, SLC6A2, SLC6A3, SLC6A4, SLC8A1, SLC9A1, SLC9A3, SLC9A6, SLIRP, SMAD2, SMAD3, SMAD6, SMAD7, SMARCA2, SMARCA4, SMG1, SMN1,
SMPD1, SMURF1, SNAI1, SNAI2, SNAPC1, SNAPC4, SNCA, SNCB, SNCG, SNIP1, SNTB1, SNU13, SNX1, SNX17, SNX27, SNX9, SOCS1, SOCS3, SOD1, SOD2, SOD3, SORCS1, SORL1, SORT1, SOST,
SOX2, SOX21, SOX9, SP1, SP100, SP3, SP7, SPAG5, SPARC, SPAST, SPATA13, SPDEF, SPDYC, SPHK2, SPI1, SPIB, SPIN2A, SPINK7, SPINT1, SPP1, SPRY2, SPTA1, SPTB, SPTBN1, SPTBN2,
SRA1, SRC, SRCAP, SRD5A1, SREBF1, SRF, SRSF1, SRSF3, SRSF5, SRSF6, SRSF7, SRSF9, SRY, SS18, SSB, SSBP1, SSBP3, SSH1, ST3GAL5, STAB1, STAMBP, STAR, STAT1, STAT2, STAT3,
STAT5A, STAT5B, STAT6, STC1, STEAP4, STIM1, STIM2, STING1, STK10, STK11, STK24, STK3, STK38, STK4, STMN2, STUB1, STX1A, STX4, STXBP1, STXBP2, STXBP3, STXBP4, SULF1, SULF2, SUMF1,
SUMF2, SWAP70, SYK, SYNE1, SYNE2, SYNPO, SYVN1, TAAR1, TAAR2, TAB2, TAC1, TAC3, TACC3, TADA3, TAL1, TANK, TARBP2, TARDBP, TBC1D10A, TBC1D15, TBK1, TBP, TBX1, TBX21, TBXA2R,
TBXT, TCEA2, TCF12, TCF21, TCF23, TCF3, TCF7L2, TCL1A, TCTA, TEK, TERC, TERF2IP, TERT, TFAM, TFAP2A, TFAP2B, TFPI, TFPI2, TGFA, TGFB1, TGFB1I1, TGFB2, TGFB3, TGFBI, TGFBR1,
TGFBR2, TGIF1, TGM2, TGOLN2, THBD, THBS1, THBS2, THBS4, THOC1, THPO, THRB, THRSP, THY1, TIA1, TIAL1, TIAM1, TICAM1, TIMELESS, TIMM23, TIMP3, TINF2, TIPE2, TIPIN, TJP1, TKTL1,
TLN1, TLR2, TLR3, TLR4, TLR7, TLR9, TM4SF5, TMED2, TMEFF2, TMEM11, TMEM131L, TMEM47, TMEM9, TMOD3, TMPRSS4, TMPRSS6, TMSB4X, TNC, TNF, TNFAIP6, TNFRSF10A, TNFRSF10B, TNFRSF11B, TNFRSF12A, TNFRSF25,
TNFRSF4, TNFRSF6B, TNFRSF9, TNFSF10, TNFSF11, TNFSF12, TNFSF13, TNFSF13B, TNFSF14, TNFSF15, TNFSF4, TNIK, TNK2, TNKS, TOLLIP, TOM1, TOMM70, TOP1, TOPBP1, TOR1A, TP53, TP53INP1, TP63, TP73, TPD52,
TPM3, TPPP, TPT1, TPX2, TRAF1, TRAF2, TRAF3, TRAF3IP2, TRAF4, TRAF6, TRAPPC4, TRB, TREM1, TRERF1, TRH, TRIB3, TRIM21, TRIM22, TRIM25, TRIM28, TRIM39-RPP21, TRIM5, TRIM63, TRIM7, TRIP10,
TRPA1, TRPC1, TRPC3, TRPC4, TRPS1, TRPV1, TRPV5, TRRAP, TSC1, TSC2, TSLP, TSPO, TSPYL2, TSR2, TTK, TTPA, TTR, TUBA4A, TUSC1, TUSC2, TUT1, TWF1, TWIST1, TXN, TXN2,
TXNIP, TYRO3, TYROBP, TYRP1, U2AF2, UBAP2L, UBASH3A, UBASH3B, UBE2I, UBE3C, UBL4A, UBQLN1, UBR1, UBTF, UBXN2B, UCHL1, UCHL3, UCN, UCN2, UCN3, UCP2, UGCG, UGDH, UGT2B15, UIMC1,
UMOD, UNC13D, USF1, USF2, USO1, USP14, USP17L9P, USP19, USP2, USP30, USP33, USP4, USP7, UVSSA, UXS1, UXT, VAMP2, VAPA, VASP, VAV1, VAV2, VBP1, VCAM1, VCAN, VCX3A,
VDR, VEGFA, VEGFB, VEGFC, VHL, VIM, VPS26A, VPS39, VPS4A, VPS4B, VRK2, VTN, VWF, WARS2, WAS, WASF2, WASF3, WASL, WDR1, WDR62, WIPF1, WLS, WNK3, WNK4, WNT1,
WNT2, WNT2B, WNT3A, WNT4, WNT5A, WNT9B, WRN, WRNIP1, WT1, WWP1, WWP2, WWTR1, XBP1, XIAP, XPA, XPC, XRCC1, XRCC5, XRCC6, YAP1, YBX1, YBX3, YIPF5, YRDC, YTHDF2,
YWHAE, YWHAQ, YWHAZ, YY1, YY2, ZBTB17, ZBTB33, ZDHHC2, ZEB1, ZEB2, ZFAND2A, ZFHX3, ZFP36, ZFYVE9, ZNF274, ZNF580, ZNF804A
